# detoxification

Organism: Bos taurus
Source: Gene Ontology annotations
Aspect: biological process
Evidence codes: IEA electronic annotation

Any process that reduces or removes the toxicity of a toxic substance. These may include transport of the toxic substance away from sensitive areas and to compartments or complexes whose purpose is sequestration of the toxic substance.

Genes annotated directly (2):
- AADAC (arylacetamide deacetylase (esterase)): involved in, IEA
- PCSK1N (proprotein convertase subtilisin/kexin type 1 inhibitor): involved in, IEA

Further genes annotated to more specific terms (105):
A0AAA9S7P6 A0AAA9TM82 A0ABI0P1I9 ABCG2 ADH4 ADH5 ADK AIFM2 AKR1A1 ALDH1A1 ALDH2 ALDH3A1 ALOX5AP AMBP APOA4 APOE AQP8 ATP7B CAT CCS CLIC1 CP CYGB DUOX1 DUOX2
ESD F1MNQ4 FABP1 GATD1 GPX1 GPX2 GPX3 GPX4 GPX5 GPX7 GPX8 GSR GSTA1 GSTK1 GSTO2 HAGH HAGHL LANCL1 LOC101907769 LOC613358 LOC783879 LOC785216 LPO LTC4S MAPDA
MB MGST1 MGST2 MGST3 MPO MT1A MT2A MT3 MTARC1 MTARC2 MTNR1A NQO1 NXN P55942 P55943 PARK7 PGP PNKD PRDX1 PRDX2 PRDX3 PRDX4 PRDX5 PRDX6 PRXL2A
PTGES PTGS1 PTGS2 PXDN RAB40B RALBP1 RDH12 SELENOT SESN2 SLC11A1 SLC17A3 SLC22A2 SLC29A4 SLC30A1 SLC30A10 SLC39A8 SLC47A1 SLC47A2 SLC67A1 SOD1 SOD2 SOD3 SRXN1 TP53INP1 TPO
TST TXNRD1 TXNRD2 TXNRD3 UBIAD1

Identifier: GO:0098754
Parent terms: is a biological_process; part of response to toxic substance
Child terms with annotated genes: detoxification of nitrogen compound (4); detoxification of inorganic compound (15); cellular detoxification (91); xenobiotic detoxification by transmembrane export across the plasma membrane (6)
